Monocyte derived dendritic cell, Peripheral blood
Homo sapiens, CellMarker 2.0

Cell Ontology: CL:0001056
Papers: A method for identification and analysis of non-overlapping myeloid immunophenotypes in humans. PloS one 2015 (PMID 25799053) | dropClust: efficient clustering of ultra-large scRNA-seq data. Nucleic acids research 2018 (PMID 29361178) | Single-cell landscape of immunological responses in patients with COVID-19. Nature immunology 2020 (PMID 32788748) | Mesenchymal stem cell treatment improves outcome of COVID-19 patients via multiple immunomodulatory mechanisms. Cell research 2021 (PMID 34702946) | Increased Expression of Tim-3 Is Associated With Depletion of NKT Cells In SARS-CoV-15 Infection. Frontiers in immunology 2022 (PMID 35250975)
Tissue: Peripheral blood
Condition: normal

Marker genes (12):
- CD14 (CD14 molecule): experiment (PMID 25799053)
- CD1C (CD1c molecule): experiment (PMID 32788748, 34702946, 35250975); single-cell sequencing (PMID 29361178)
- CD33 (CD33 molecule): experiment (PMID 25799053)
- CEACAM8 (CEA cell adhesion molecule 8): reported as CD66b; experiment (PMID 25799053)
- CST3 (cystatin C): single-cell sequencing (PMID 29361178)
- FCER1A (Fc epsilon receptor Ia): single-cell sequencing (PMID 29361178)
- FCGR3A (Fc gamma receptor IIIa): reported as CD16; experiment (PMID 25799053)
- FUT4 (fucosyltransferase 4): reported as CD15; experiment (PMID 25799053)
- HLA-DR: experiment (PMID 25799053)
- IL3RA (interleukin 3 receptor subunit alpha): reported as CD123; experiment (PMID 25799053)
- ITGAM (integrin subunit alpha M): experiment (PMID 25799053)
- ITGAX (integrin subunit alpha X): experiment (PMID 25799053)
